Organism: Rattus norvegicus
Source: Rat Genome Database, Mammalian Phenotype annotations

Genes whose perturbation gives this phenotype (1):
- Ghrh (growth hormone releasing hormone): PMID:40474491

Phenotype: increased percent body fat/body weight
more fat, relative to controls, expressed as a percentage of total body weight
Identifier: MP:0005458
Synonyms: increased percent body fat; increased percentage body fat
Parent terms: is a abnormal percent body fat/body weight
